Organism: Escherichia coli K-12
Source: Gene Ontology annotations
Aspect: biological process
Evidence codes: IBA biological aspect of ancestor; IDA direct assay; IMP mutant phenotype; NAS non-traceable author statement

Genes annotated directly (4):
- mutS (DNA mismatch repair protein MutS): acts upstream of or within, IMP PMID:2555716 | involved in, NAS PMID:31757945
- rdgC (nucleoid-associated protein RdgC): acts upstream of or within, IDA PMID:16377615 | involved in, IBA
- mutL (DNA mismatch repair protein MutL): acts upstream of or within, IMP PMID:2555716 | involved in, NAS PMID:31757945
- mutH (DNA mismatch repair protein MutH): acts upstream of or within, IMP PMID:2555716 | involved in, NAS PMID:31757945

Complexes and other annotated entities (1):
- MutHLS methyl-directed mismatch repair complex: involved in, NAS PMID:31757945

Further genes annotated to more specific terms (2):
fis recD

GO term: regulation of DNA recombination
Any process that modulates the frequency, rate or extent of DNA recombination, a DNA metabolic process in which a new genotype is formed by reassortment of genes resulting in gene combinations different from those that were present in the parents.
Identifier: GO:0000018
Parent terms: is a regulation of DNA metabolic process
Regulates: regulates DNA recombination
Child terms with annotated genes: regulation of double-strand break repair via homologous recombination (1); negative regulation of DNA recombination (1); positive regulation of DNA recombination (1)
